NDUFS6
Homo sapiens, miEAA, miRTarBase mature

microRNAs (2):
hsa-miR-193b-3p, hsa-miR-27b-3p
